# asparagine-tRNA ligase activity (GO:0004816)

Organism: Mus musculus
Source: miEAA, GO Annotations indirect mature

microRNAs (2):
- mmu-miR-3108-5p
- mmu-miR-340-5p
